Gene set: TG(14:1(9Z)/18:3(9Z,12Z,15Z)/22:6(4Z,7Z,10Z,13Z,16Z,19Z))
Species: Homo sapiens
Database: Harmonizome dataset HMDB Metabolites of Enzymes
Link: http://www.hmdb.ca/metabolites/HMDB48274
Set type: metabolite
Association: protein-metabolite associations by manual literature curation
Measurement: association by literature curation

Genes (34):
APOA1, APOA4, APOA5, APOB, APOC3, APOE, CD36, CEL, CES1, CETP, CPT1A, CPT1B, CPT2, DGAT1, DGAT2, LIPA, LIPC, LIPE, LIPF, LIPG, LPL, MGLL, MOGAT1, MOGAT2, MOGAT3,
MTTP, P4HB, PLB1, PNLIP, PNLIPRP1, PNLIPRP2, PNPLA3, PNPLA4, SLC27A1
